Organism: Homo sapiens
Source: SynGO expert annotations, shown on human orthologs

Genes annotated directly (11):
- AP2B1 (adaptor related protein complex 2 subunit beta 1): (Intact tissue, Cultured neurons, Non-neuronal tissue, Over-expression, Antagonist / agonist, Wide-field fluorescence, Whole-cell patch clamp, IP + WB/MSMS) PMID 17289840; (Intact tissue, Cultured neurons, RNAi / shRNA, Wide-field fluorescence) PMID 24217640
- TMUB1 (transmembrane and ubiquitin like domain containing 1): (Cultured neurons, Antibody, Confocal) PMID 18665261
- MYO6 (myosin VI): (Intact tissue, Cultured neurons, Genetic transformation, Antibody, Wide-field fluorescence, IP + WB/MSMS) PMID 15657400
- AP3M1 (adaptor related protein complex 3 subunit mu 1): (Cultured neurons, Antibody, Confocal) PMID 27568566
- SH3GLB2 (SH3 domain containing GRB2 like, endophilin B2): (Cultured neurons, RNAi / shRNA, Antibody, Wide-field fluorescence, Western blot) PMID 26776730
- AP2M1 (adaptor related protein complex 2 subunit mu 1): (Intact tissue, Cultured neurons, Non-neuronal tissue, Over-expression, Antagonist / agonist, Wide-field fluorescence, Whole-cell patch clamp, IP + WB/MSMS) PMID 17289840; (Intact tissue, Cultured neurons, RNAi / shRNA, Wide-field fluorescence) PMID 24217640
- AP2S1 (adaptor related protein complex 2 subunit sigma 1): (Intact tissue, Cultured neurons, Non-neuronal tissue, Over-expression, Antagonist / agonist, Wide-field fluorescence, Whole-cell patch clamp, IP + WB/MSMS) PMID 17289840
- RAB5A (RAB5A, member RAS oncogene family): (Intact tissue, Over-expression, Confocal, Whole-cell patch clamp, Field recordings) PMID 15629704
- CALY (calcyon neuron specific vesicular protein): (Cultured neurons, Genetic transformation, Confocal, Whole-cell patch clamp, Western blot) PMID 19120439
- EPS15 (epidermal growth factor receptor pathway substrate 15): (Cultured neurons, Non-neuronal tissue, RNAi / shRNA, Over-expression, Antibody, Confocal, Western blot, IP + WB/MSMS) PMID 25023288
- RAB11FIP5 (RAB11 family interacting protein 5): (Cultured neurons, RNAi / shRNA, Genetic transformation, Confocal, Electrophysiology) PMID 25972173

Further genes annotated to more specific terms (43):
- SYNJ1 (synaptojanin 1)
- GSG1L (GSG1 like)
- RABEP1 (rabaptin, RAB GTPase binding effector protein 1)
- ARC (activity regulated cytoskeleton associated protein)
- USP6 (ubiquitin specific peptidase 6)
- USP46 (ubiquitin specific peptidase 46)
- PICK1 (protein interacting with PRKCA 1)
- PACSIN1 (protein kinase C and casein kinase substrate in neurons 1)
- RNF216 (ring finger protein 216)
- SYNE1 (spectrin repeat containing nuclear envelope protein 1)
- LPAR1 (lysophosphatidic acid receptor 1)
- OPHN1 (oligophrenin 1)
- SCRIB (scribble planar cell polarity protein)
- NRG1 (neuregulin 1)
- NUMB (NUMB endocytic adaptor protein)
- SUSD4 (sushi domain containing 4)
- TSPAN7 (tetraspanin 7)
- HPCA (hippocalcin)
- PPP3R1 (protein phosphatase 3 regulatory subunit B, alpha)
- NCDN (neurochondrin)
- EFNB2 (ephrin B2)
- ATAD1 (ATPase family AAA domain containing 1)
- NEDD4L (NEDD4 like E3 ubiquitin protein ligase)
- DRD4 (dopamine receptor D4)
- IQSEC1 (IQ motif and Sec7 domain ArfGEF 1)
- AKAP5 (A-kinase anchoring protein 5)
- HAP1 (huntingtin associated protein 1)
- RNF220 (ring finger protein 220)
- RALA (RAS like proto-oncogene A)
- LRP1 (LDL receptor related protein 1)
- MIB2 (MIB E3 ubiquitin protein ligase 2)
- SIRT2 (sirtuin 2)
- SYT17 (synaptotagmin 17)
- NEDD4 (NEDD4 E3 ubiquitin protein ligase)
- CBLB (Cbl proto-oncogene B)
- RNF34 (ring finger protein 34)
- DRD3 (dopamine receptor D3)
- MDM2 (MDM2 proto-oncogene)
- ITGB3 (integrin subunit beta 3)
- VAC14 (VAC14 component of PIKFYVE complex)
- PIP5K1C (phosphatidylinositol-4-phosphate 5-kinase type 1 gamma)
- HIP1 (huntingtin interacting protein 1)
- TAMALIN (trafficking regulator and scaffold protein tamalin)

Synaptic term: postsynaptic neurotransmitter receptor endocytosis
Identifier: GO:0098884
Parent terms: under regulation of postsynaptic membrane neurotransmitter receptor levels
Child terms with annotated genes: regulation of postsynaptic neurotransmitter receptor endocytosis (43)
